# cellular response to sodium arsenite

Organism: Rattus norvegicus
Source: Gene Ontology annotations
Aspect: biological process
Evidence codes: IEA electronic annotation; IMP mutant phenotype; ISO sequence orthology; ISS sequence or structural similarity

Any process that results in a change in state or activity of a cell (in terms of movement, secretion, enzyme production, gene expression, etc.) as a result of a sodium arsenite stimulus.

Genes annotated directly (6):
- Atg7 (autophagy related 7): involved in, IMP PMID:25639566
- Daxx (death-domain associated protein): involved in, ISS; ISO
- Hnrnpa1 (heterogeneous nuclear ribonucleoprotein A1): involved in, ISS; ISO
- Hsf1 (heat shock transcription factor 1): involved in, ISO
- Mapk13 (mitogen activated protein kinase 13): involved in, ISO
- Zc3h12a (zinc finger CCCH type containing 12A): involved in, IEA; ISO

Identifier: GO:1903936
Parent terms: is a cellular response to arsenic-containing substance; is a cellular response to salt; is a response to sodium arsenite
